Organism: Homo sapiens
Source: Harmonizome dataset HPO Gene-Disease Associations
Set type: phenotype
Association: gene-phenotype associations by mapping disease genes to disease phenotypes
Measurement: association by data aggregation

Genes (4):
- NT5C2 (5'-nucleotidase, cytosolic II)
- MCOLN1 (mucolipin TRP cation channel 1)
- EARS2 (glutamyl-tRNA synthetase 2, mitochondrial)
- GPSM2 (G protein signaling modulator 2)

Set: dysplastic corpus callosum
Dysplasia and dysgenesis of the corpus callosum are nonspecific descriptions that imply defective development of the corpus callosum. The term dysplasia is applied when the morphology of the corpus callosum is altered as a congenital trait. For instance, the corpus callosum may be hump-shaped, kinked, or a striped corpus callosum that lacks an anatomically distinct genu and splenium. (Human Phenotype Ontology, HP_0006989)
Link: http://compbio.charite.de/hpoweb/showterm?id=HP:0006989
